Organism: Mus musculus
Source: miEAA, miRWalk GO mature

microRNAs (4):
mmu-mir-132 mmu-miR-132-3p mmu-miR-26a-5p mmu-miR-17-5p

microRNA set: GO0018393 internal peptidyl lysine acetylation
